Gene set: Prostate PC-3 BTO:0001061 PC3 NCI60
Species: Homo sapiens
Database: Enrichr library ProteomicsDB 2020
Set type: proteins with high abundance in a cell line or tissue by mass spectrometry
Resource: https://www.proteomicsdb.org/

Genes (202):
ACOX1, ADAT1, ADK, ADO, AHDC1, AHSG, ALDH1A2, ALDOA, ALKBH3, AMACR, ANAPC13, ANGEL2, ANK3, ANXA11, ANXA7, ARHGAP29, ARHGAP39, ARID4A, ARL6IP4, ASB9, ATF7, ATG13, BARD1, BCOR, BOLA2B,
CAPNS1, CAPZA2, CASZ1, CBFA2T2, CBX1, CBX3, CBX6, CCDC85C, CCT6A, CDKN2C, CENPU, CFL2, CINP, CIRBP, CMBL, CNOT4, CRIP2, CROT, CRTC1, CSPP1, DCAF16, DDX39A, DHX16, DIAPH2, DNAJC12,
DNAJC9, EIF2S1, EIF2S2, EIF5, ELOF1, ENO1, EPC1, ERH, EVI5, FAAP100, FABP5, FBXO11, FCER1G, FOXJ3, FRMD6, GDF15, GLUL, GNPDA1, GRB10, GTF2H5, GTF2IRD1, HAPLN1, HDAC8, HDGF, HERC4,
HMGN5, HNRNPA2B1, HNRNPA3, HNRNPK, HNRNPLL, HPGD, HTRA1, ILF3, ITGB8, JMJD1C, KDM6A, KIF5C, KRT75, LARP6, LATS1, LMTK2, LYST, MANSC1, MED19, MED7, MID1IP1, MSN, MTCL2, MYC, NAP1L4,
NCOA2, NCOA6, NDEL1, NDUFA5, NEBL, NES, NFIX, NKAP, NME1, NONO, NUCLEOLIN, PARG, PCGF3, PEBP1, PEG10, PGK1, PGM5, PHF12, PHF21A, PIN1, PKIB, PKP1, PLS3, PLXNA2, PNMA1,
POLI, POLR1F, POLR1H, PPA1, PPDPF, PPIA, PPIF, PPP3R1, PRDX1, PRDX6, PRKD1, PSMD10, PTBP1, PTMA, PXN, RBM3, REST, RGL2, RILPL1, RPS27A, RPS28, RPS29, RTTN, S100A13, SCAND1,
SCIN, SENP6, SET, SH3BGRL3, SIK2, SIX5, SNAP47, SNRPD2, SNRPF, SNX14, SPAG9, SPIRE1, SREBF2, SRSF1, SRSF5, STARD13, STXBP4, SULF2, TAGLN2, TBX3, TCEAL1, THG1L, TIMM13, TMSB4X, TNRC18,
TNRC6C, TPCN1, TRERF1, TRIM25, TSEN54, TTC21B, TUBA1C, TWF2, TXNRD1, UBE2L3, UCHL1, UPF1, USP40, USP54, VCL, VHL, XPOT, YBX1, YWHAZ, ZBTB2, ZNF280C, ZNF346, ZNF503, ZNF644, ZNF773,
ZNF787, ZYX
